Organism: Homo sapiens
Source: Harmonizome dataset HMDB Metabolites of Enzymes
Set type: metabolite
Association: protein-metabolite associations by manual literature curation
Measurement: association by literature curation

Genes (34):
- APOA1 (apolipoprotein A1)
- APOA4 (apolipoprotein A4)
- APOA5 (apolipoprotein A5)
- APOB (apolipoprotein B)
- APOC3 (apolipoprotein C3)
- APOE (apolipoprotein E)
- CD36 (CD36 molecule (CD36 blood group))
- CEL (carboxyl ester lipase)
- CES1 (carboxylesterase 1)
- CETP (cholesteryl ester transfer protein)
- CPT1A (carnitine palmitoyltransferase 1A)
- CPT1B (carnitine palmitoyltransferase 1B)
- CPT2 (carnitine palmitoyltransferase 2)
- DGAT1 (diacylglycerol O-acyltransferase 1)
- DGAT2 (diacylglycerol O-acyltransferase 2)
- LIPA (lipase A, lysosomal acid type)
- LIPC (lipase C, hepatic type)
- LIPE (lipase E, hormone sensitive type)
- LIPF (lipase F, gastric type)
- LIPG (lipase G, endothelial type)
- LPL (lipoprotein lipase)
- MGLL (monoglyceride lipase)
- MOGAT1 (monoacylglycerol O-acyltransferase 1)
- MOGAT2 (monoacylglycerol O-acyltransferase 2)
- MOGAT3 (monoacylglycerol O-acyltransferase 3)
- MTTP (microsomal triglyceride transfer protein)
- P4HB (prolyl 4-hydroxylase subunit beta)
- PLB1 (phospholipase B1)
- PNLIP (pancreatic lipase)
- PNLIPRP1 (pancreatic lipase related protein 1)
- PNLIPRP2 (pancreatic lipase related protein 2 (gene/pseudogene))
- PNPLA3 (patatin like domain 3, 1-acylglycerol-3-phosphate O-acyltransferase)
- PNPLA4 (patatin like domain 4, phospholipase and triacylglycerol lipase)
- SLC27A1 (solute carrier family 27 member 1)

Gene set: TG(20:2n6/18:2(9Z,12Z)/20:3n6)
Link: http://www.hmdb.ca/metabolites/HMDB53460
